# S-nitrosoglutathione reductase (NADH) activity

Organism: Mus musculus
Source: Gene Ontology annotations
Aspect: molecular function
Evidence codes: EXP inferred from experiment; IEA electronic annotation; IMP mutant phenotype

Catalysis of the reaction: S-nitrosoglutathione + NADH + H+ = S-(hydroxysulfenamide)glutathione + NAD+.

Genes annotated directly (2):
- Adh5 (alcohol dehydrogenase 5 (class III), chi polypeptide): enables, EXP PMID:11260719; EXP PMID:14980227; IEA
- Akr1a1 (aldo-keto reductase family 1, member A1): enables, IMP (has input NADPH; has input L-gamma-glutamyl-S-nitroso-D-cysteinylglycine(2-)) PMID:31649033

Identifier: GO:0080007
Parent terms: is a oxidoreductase activity, acting on the CH-OH group of donors, NAD or NADP as acceptor
